# SRRM4

Organism: Homo sapiens
Source: miEAA, miRTarBase mature

microRNAs (45):
hsa-miR-205-3p, hsa-miR-208a-5p, hsa-miR-208b-5p, hsa-miR-2113, hsa-miR-2116-3p, hsa-miR-218-5p, hsa-miR-298, hsa-miR-3064-5p, hsa-miR-3160-5p, hsa-miR-3167, hsa-miR-3667-3p, hsa-miR-3679-3p, hsa-miR-3685, hsa-miR-384, hsa-miR-3942-3p, hsa-miR-4268, hsa-miR-4287, hsa-miR-431-5p, hsa-miR-432-3p, hsa-miR-4448, hsa-miR-449b-3p, hsa-miR-4524a-3p, hsa-miR-4685-3p, hsa-miR-4735-5p, hsa-miR-4742-3p,
hsa-miR-5004-3p, hsa-miR-511-5p, hsa-miR-568, hsa-miR-5692a, hsa-miR-570-3p, hsa-miR-604, hsa-miR-636, hsa-miR-647, hsa-miR-6504-5p, hsa-miR-6734-3p, hsa-miR-6757-3p, hsa-miR-6761-5p, hsa-miR-6762-3p, hsa-miR-6772-3p, hsa-miR-6793-3p, hsa-miR-6867-3p, hsa-miR-7113-3p, hsa-miR-7850-5p, hsa-miR-8485, hsa-miR-922
